positive regulation of mitotic metaphase/anaphase transition (GO:0045842)
Homo sapiens, miEAA, GO Annotations indirect mature

microRNAs (205):
hsa-miR-892a hsa-miR-6815-3p hsa-miR-3975 hsa-miR-302d-3p hsa-let-7g-5p hsa-miR-20a-5p hsa-miR-3614-5p hsa-miR-526b-3p hsa-miR-218-5p hsa-miR-340-5p hsa-miR-130b-3p hsa-miR-18a-3p hsa-miR-3529-5p hsa-miR-3666 hsa-miR-379-5p hsa-miR-6727-3p hsa-miR-5695 hsa-miR-4693-5p hsa-miR-302b-3p hsa-miR-1266-5p hsa-miR-3188 hsa-miR-450b-3p hsa-miR-590-5p hsa-miR-623 hsa-miR-767-5p
hsa-miR-196a-5p hsa-miR-4295 hsa-let-7a-5p hsa-miR-6891-3p hsa-miR-1287-3p hsa-miR-374c-3p hsa-miR-302c-3p hsa-miR-6504-3p hsa-miR-552-3p hsa-miR-3664-3p hsa-miR-212-3p hsa-miR-4536-5p hsa-miR-519d-5p hsa-miR-10a-5p hsa-miR-6832-3p hsa-miR-4318 hsa-miR-6513-5p hsa-miR-3133 hsa-miR-93-5p hsa-miR-24-3p hsa-miR-6884-5p hsa-miR-3689d hsa-miR-4740-3p hsa-miR-3152-3p hsa-miR-1266-3p
hsa-miR-4650-3p hsa-miR-3926 hsa-miR-100-5p hsa-miR-4477a hsa-miR-98-5p hsa-miR-548s hsa-miR-204-5p hsa-miR-23b-3p hsa-miR-432-5p hsa-miR-484 hsa-miR-3663-3p hsa-miR-6831-5p hsa-miR-769-3p hsa-miR-3155b hsa-miR-631 hsa-miR-26b-3p hsa-miR-4432 hsa-miR-1258 hsa-miR-3927-3p hsa-miR-6728-5p hsa-miR-302e hsa-miR-4524a-5p hsa-miR-4744 hsa-miR-3613-5p hsa-miR-203a-3p
hsa-miR-106a-5p hsa-miR-6851-5p hsa-miR-520c-3p hsa-miR-485-5p hsa-miR-515-5p hsa-let-7i-5p hsa-miR-2467-5p hsa-miR-4777-5p hsa-miR-1976 hsa-miR-20b-5p hsa-miR-520d-3p hsa-miR-1303 hsa-miR-4518 hsa-miR-372-3p hsa-let-7c-5p hsa-miR-3159 hsa-miR-1227-3p hsa-miR-1178-5p hsa-miR-4524b-5p hsa-miR-145-3p hsa-miR-21-5p hsa-miR-301a-3p hsa-miR-373-3p hsa-miR-675-5p hsa-let-7b-5p
hsa-miR-17-5p hsa-miR-519d-3p hsa-miR-34a-5p hsa-miR-3120-3p hsa-miR-3909 hsa-miR-3176 hsa-miR-6072 hsa-miR-5197-3p hsa-let-7e-5p hsa-miR-670-5p hsa-miR-3922-3p hsa-miR-4458 hsa-miR-511-3p hsa-miR-6747-3p hsa-miR-3177-5p hsa-miR-4500 hsa-miR-4668-3p hsa-miR-6866-5p hsa-miR-4325 hsa-miR-93-3p hsa-miR-4722-3p hsa-miR-195-5p hsa-miR-3190-5p hsa-miR-18a-5p hsa-let-7f-5p
hsa-miR-877-5p hsa-miR-615-3p hsa-miR-5089-5p hsa-miR-548u hsa-miR-149-5p hsa-miR-4773 hsa-miR-106b-5p hsa-miR-339-5p hsa-miR-520a-3p hsa-miR-130a-3p hsa-miR-141-3p hsa-miR-520e-3p hsa-miR-302a-3p hsa-miR-29c-3p hsa-miR-92a-3p hsa-miR-4777-3p hsa-miR-26b-5p hsa-miR-29b-3p hsa-miR-6807-5p hsa-miR-186-5p hsa-miR-15b-5p hsa-miR-646 hsa-miR-210-3p hsa-miR-4755-5p hsa-miR-3155a
hsa-miR-519e-5p hsa-miR-124-3p hsa-miR-221-3p hsa-miR-29a-3p hsa-miR-30a-5p hsa-miR-4635 hsa-miR-26a-5p hsa-miR-16-5p hsa-miR-15a-5p hsa-miR-188-5p hsa-miR-520b-3p hsa-miR-1182 hsa-miR-335-5p hsa-miR-503-5p hsa-miR-4705 hsa-miR-99a-5p hsa-miR-6515-5p hsa-miR-591 hsa-miR-6852-3p hsa-miR-6838-5p hsa-miR-140-3p hsa-miR-33a-3p hsa-miR-454-3p hsa-miR-7161-5p hsa-miR-580-5p
hsa-miR-671-5p hsa-miR-7151-3p hsa-miR-519a-3p hsa-miR-5006-3p hsa-miR-1225-3p hsa-miR-132-3p hsa-miR-6734-3p hsa-miR-301b-3p hsa-miR-4764-5p hsa-miR-497-5p hsa-miR-215-5p hsa-miR-766-3p hsa-miR-211-5p hsa-miR-1265 hsa-miR-519b-3p hsa-miR-6813-3p hsa-miR-193b-3p hsa-miR-764 hsa-miR-424-5p hsa-miR-941 hsa-miR-3126-3p hsa-let-7d-5p hsa-miR-4443 hsa-miR-494-3p hsa-miR-192-5p
hsa-miR-1233-3p hsa-miR-519c-3p hsa-miR-4451 hsa-miR-7844-5p hsa-miR-3938
